Kinase: BRSK2 (BR serine/threonine kinase 2)
Organism: Homo sapiens
Source: KEA3, PhosD.All library
Content: substrates predicted by PhosD

Predicted substrates (13):
- BRSK1 (BR serine/threonine kinase 1)
- BRSK2 (BR serine/threonine kinase 2)
- CDK1 (cyclin dependent kinase 1)
- CDK16 (cyclin dependent kinase 16)
- CDK2 (cyclin dependent kinase 2)
- CDK5 (cyclin dependent kinase 5)
- CSNK2A1 (casein kinase 2 alpha 1)
- CSNK2A2 (casein kinase 2 alpha 2)
- NEK6 (NIMA related kinase 6)
- PLK1 (polo like kinase 1)
- PRKAA1 (protein kinase AMP-activated catalytic subunit alpha 1)
- PRKACA (protein kinase cAMP-activated catalytic subunit alpha)
- WEE1 (WEE1 G2 checkpoint kinase)
